# CD8+ T cell, Colon, Colon Cancer

Organism: Mus musculus
Source: CellMarker 2.0
Tissue: Colon
Condition: Colon Cancer

Marker genes (3):
- Cd8a (CD8 subunit alpha): experiment (PMID 34417435)
- Cxcr6 (C-X-C motif chemokine receptor 6): experiment (PMID 34417435)
- Nrn1 (neuritin 1): experiment (PMID 34417435)

Cell Ontology: CL:0000625
Papers: BCL9 regulates CD226 and CD96 checkpoints in CD8 T cells to improve PD-1 response in cancer +. Signal transduction and targeted therapy 2021 (PMID 34417435)
